Organism: Rattus norvegicus
Source: Gene Ontology annotations
Aspect: biological process
Evidence codes: IBA biological aspect of ancestor; IDA direct assay; IEA electronic annotation; IEP expression pattern; IMP mutant phenotype; ISO sequence orthology; ISS sequence or structural similarity; NAS non-traceable author statement

Genes annotated directly (19):
- Iqgap1 (IQ motif containing GTPase activating protein 1): involved in, IEA; ISO
- Abl1 (ABL proto-oncogene 1, non-receptor tyrosine kinase): acts upstream of or within, ISO | involved in, IEA
- Ptprj (protein tyrosine phosphatase, receptor type, J): involved in, IEA; ISO
- Jak2 (Janus kinase 2): involved in, IMP PMID:15948243
- Pdgfd (platelet derived growth factor D): involved in, IBA
- Pdgfc (platelet derived growth factor C): acts upstream of or within, ISO | involved in, IBA; ISO
- Bcr (BCR activator of RhoGEF and GTPase): involved in, IDA PMID:11560856
- Plat (plasminogen activator, tissue type): acts upstream of or within, ISO | involved in, IBA
- Rgs14 (regulator of G-protein signaling 14): involved in, IDA PMID:19878719
- Bcar1 (BCAR1 scaffold protein, Cas family member): involved in, ISS; ISO
- Pdgfrl: involved in, IEA
- Fer (FER tyrosine kinase): involved in, ISS; IEA; ISO
- Abl2 (ABL proto-oncogene 2, non-receptor tyrosine kinase): acts upstream of or within, ISO | involved in, IEA
- Pdgfa (platelet derived growth factor subunit A): involved in, NAS PMID:7679113; ISS; IBA; ISO
- Pdgfra: acts upstream of or within, ISO | involved in, IEA; ISS; ISO
- Pdgfb (platelet derived growth factor subunit B): involved in, IMP PMID:17449016; NAS PMID:7679113; IBA; ISO
- Src (SRC proto-oncogene, non-receptor tyrosine kinase): involved in, IEP PMID:16530387
- Pdgfrb: acts upstream of or within, ISO | involved in, IEA; ISO
- Pten (phosphatase and tensin homolog): involved in, IDA PMID:14718524

Genes annotated directly: acts upstream of or within, ISO (16):
Gab1 Zfand5 Smpd3 Itgb3 Plekha1 Ston1 Ptpn11 Zfp950l8 Tiparp Sgpl1 Myo1e Csrnp1 Cspg4 Txnip Arid5b Schip1

Genes annotated directly: involved in, ISO (4):
Mir221 Mir875 Nr4a3 Nrp1

Complexes and other annotated entities (1):
- Platelet-derived growth factor AB complex: involved in, NAS PMID:7679113

Further genes annotated to more specific terms (4):
Clasp2, Lox, Ptpn1, Vegfa

GO term: platelet-derived growth factor receptor signaling pathway
The series of molecular signals initiated by a ligand binding to a platelet-derived growth factor receptor on the surface of a target cell, and ending with the regulation of a downstream cellular process, e.g. transcription.
Identifier: GO:0048008
Synonyms: PDGF receptor signaling pathway; PDGF receptor signalling pathway; PDGFR signaling pathway
Parent terms: is a cell surface receptor protein tyrosine kinase signaling pathway
Child terms with annotated genes: platelet-derived growth factor receptor-alpha signaling pathway (1); platelet-derived growth factor receptor-beta signaling pathway (7); VEGF-activated platelet-derived growth factor receptor signaling pathway (3)
